# SCP-like extracellular

Organism: Homo sapiens
Source: Enrichr library Pfam InterPro Domains
Set type: genes whose proteins contain a domain or belong to a family
Resource: ftp://ftp.ebi.ac.uk/pub/databases/interpro/

Genes (16):
- CRISP3 (cysteine rich secretory protein 3)
- CRISPLD1 (cysteine rich secretory protein LCCL domain containing 1)
- R3HDML (R3H domain containing like)
- GLIPR1L2 (GLIPR1 like 2)
- IPR014044
- CRISP1 (cysteine rich secretory protein 1)
- LOC348174
- CLEC18C (C-type lectin domain family 18 member C)
- GLIPR1L1 (GLIPR1 like 1)
- GLIPR2 (GLI pathogenesis related 2)
- CRISPLD2 (cysteine rich secretory protein LCCL domain containing 2)
- CRISP2 (cysteine rich secretory protein 2)
- GLIPR1 (GLI pathogenesis related 1)
- PI15 (peptidase inhibitor 15)
- PI16 (peptidase inhibitor 16)
- LOC497190
